NMDA glutamate receptor activity
Homo sapiens, Harmonizome dataset GO Molecular Function Annotations 2023

An ionotropic glutamate receptor activity that exhibits slow gating by glutamate, acts by opening a nonselective cation channel, and can be activated by L-aspartate. (Gene Ontology, GO_0004972)

Link: http://amigo.geneontology.org/amigo/term/GO:0004972
Set type: molecular function
Association: gene-molecular function associations from curated gene annotations
Measurement: association by literature curation

Genes (8):
- GRIN1 (glutamate ionotropic receptor NMDA type subunit 1)
- GRIN2A (glutamate ionotropic receptor NMDA type subunit 2A)
- GRIN2B (glutamate ionotropic receptor NMDA type subunit 2B)
- GRIN2C (glutamate ionotropic receptor NMDA type subunit 2C)
- GRIN2D (glutamate ionotropic receptor NMDA type subunit 2D)
- GRIN3A (glutamate ionotropic receptor NMDA type subunit 3A)
- GRIN3B (glutamate ionotropic receptor NMDA type subunit 3B)
- PTK2B (protein tyrosine kinase 2 beta)
